spores sensitive to ionizing radiation
Schizosaccharomyces pombe, PomBase single-locus phenotype annotations

A cell phenotype in which spores germinate to a lower extent than wild type following exposure to ionizing radiation.

Identifier: FYPO:0003929
Synonyms: sensitive to ionizing radiation in the spore phase; spores sensitive to IR
Parent terms: is a abnormal cell phenotype

Genes whose perturbation gives this phenotype (7):
- ctp1 (CtIP family endonuclease): ctp1delta (deletion, cell growth assay) PMID:25533340
- lig4 (DNA repair ligase Lig4): lig4delta (deletion, cell growth assay) PMID:17038309; lig4delta (deletion, cell growth assay) PMID:24847916
- pku70 (Ku domain protein Pku70): pku70delta (deletion, cell growth assay) PMID:24847916
- pku80 (Ku domain protein Pku80): pku80delta (deletion, competitive growth assay) PMID:24847916
- pol4 (DNA polymerase X family): pol4delta (deletion, competitive growth assay) PMID:24847916
- xlf1 (XRCC4-like factor xlf1): xlf1delta (deletion, cell growth assay) PMID:25533340; xlf1delta (deletion, cell growth assay) PMID:17038309; xlf1delta (deletion, competitive growth assay) PMID:24847916; 1 more
- xrc4 (protein Xrc4): xrc4delta (deletion, cell growth assay) PMID:24847916; xrc4delta (deletion, competitive growth assay) PMID:24847916
